RETREG3 (Homo sapiens): relations recorded in curated interaction databases

RETREG3 interacts with ABHD16A (IntAct/BioGRID) [PMID 25416956, 29892012, 32296183]; ACAD9 (BioGRID) [PMID 33961781]; ACSL5 (IntAct/BioGRID) [PMID 32296183]; ADORA2B (BioGRID) [PMID 33961781]; AGPAT4 (IntAct/BioGRID) [PMID 32296183]; AGTRAP (IntAct/BioGRID) [PMID 32296183]; ANKRD46 (IntAct/BioGRID) [PMID 32296183]; ARHGAP5 (BioGRID) [PMID 33961781]; ARL6IP1 (IntAct/BioGRID) [PMID 25416956, 29892012, 32296183]; ARL6IP5 (IntAct/BioGRID) [PMID 26186194, 28514442, 33961781]; ARPC3 (IntAct/BioGRID) [PMID 32296183]; ASPH (BioGRID) [PMID 33961781]; ATP12A (IntAct/BioGRID) [PMID 26186194, 28514442, 33961781]; ATP5F1B (IntAct/BioGRID) [PMID 28514442, 33961781]; ATP5F1C (BioGRID) [PMID 33961781]; ATP5PB (IntAct/BioGRID) [PMID 26186194, 28514442, 33961781]; ATP5PF (BioGRID) [PMID 33961781]; ATP6V0C (IntAct/BioGRID) [PMID 32296183, 33961781]; ATP9A (IntAct/BioGRID) [PMID 26186194, 28514442, 33961781]; BET1 (IntAct/BioGRID) [PMID 32296183]; BNIP1 (IntAct/BioGRID) [PMID 32296183]; C16orf92 (IntAct/BioGRID) [PMID 32296183]; C1GALT1 (BioGRID) [PMID 32296183]; C4orf3 (IntAct/BioGRID) [PMID 32296183]; C5AR1 (BioGRID) [PMID 33961781].
RETREG3 interacts with CCDC167 (IntAct/BioGRID) [PMID 32296183]; CCL4L1 (IntAct/BioGRID) [PMID 32296183]; CCL4L2 (IntAct/BioGRID) [PMID 32296183]; CD3E (BioGRID) [PMID 33961781]; CD47 (IntAct/BioGRID) [PMID 26186194, 28514442, 33961781]; CD53 (BioGRID) [PMID 33961781]; CD63 (IntAct/BioGRID) [PMID 26186194, 28514442, 33961781]; CDIPT (IntAct/BioGRID) [PMID 32296183]; CDS1 (IntAct/BioGRID) [PMID 32296183]; CERS2 (BioGRID) [PMID 33961781]; CERS6 (IntAct/BioGRID) [PMID 26186194, 28514442, 33961781]; CLCA4 (BioGRID) [PMID 32296183]; CMKLR1 (BioGRID) [PMID 33961781]; CMTM3 (IntAct/BioGRID) [PMID 32296183]; CMTM5 (IntAct/BioGRID) [PMID 32296183, 33961781]; CMTM6 (BioGRID) [PMID 33961781]; CMTM7 (IntAct/BioGRID) [PMID 32296183]; CSGALNACT2 (IntAct/BioGRID) [PMID 32296183]; CYB5B (IntAct/BioGRID) [PMID 32296183]; CYP4F2 (IntAct/BioGRID) [PMID 32296183]; DAZAP2 (IntAct/BioGRID) [PMID 28514442]; DERL1 (IntAct/BioGRID) [PMID 32296183]; DERL2 (BioGRID) [PMID 33961781]; DHRSX (IntAct/BioGRID) [PMID 32296183]; ECSIT (BioGRID) [PMID 33961781].
RETREG3 interacts with ELAVL1 (BioGRID) [PMID 19322201]; ERG28 (IntAct/BioGRID) [PMID 32296183]; FAM241A (BioGRID) [PMID 33961781]; FAM241B (BioGRID) [PMID 33961781]; FAXDC2 (IntAct/BioGRID) [PMID 32296183]; FKBP8 (IntAct/BioGRID) [PMID 32296183]; FUNDC2 (IntAct/BioGRID) [PMID 32296183]; GABARAP (IntAct/DIP) [PMID 26040720]; GABARAPL1 (IntAct/DIP/BioGRID) [PMID 25416956, 26040720, 29892012, 32296183]; GABARAPL2 (IntAct/BioGRID) [PMID 32296183]; GIMAP5 (IntAct/BioGRID) [PMID 32296183]; GNPTAB (IntAct/BioGRID) [PMID 26186194, 28514442, 33961781]; GNPTG (BioGRID) [PMID 26186194]; GOSR2 (IntAct/BioGRID) [PMID 32296183]; GPR17 (BioGRID) [PMID 33961781]; GPR21 (IntAct/BioGRID) [PMID 28514442, 33961781]; GPR89A (BioGRID) [PMID 26186194]; GPR89B (BioGRID) [PMID 26186194]; HCST (BioGRID) [PMID 33961781]; HMOX2 (IntAct/BioGRID) [PMID 32296183]; HTATIP2 (IntAct/BioGRID) [PMID 32296183]; HTR1B (BioGRID) [PMID 33961781]; HTR2C (IntAct/BioGRID) [PMID 28514442, 33961781]; HULC (BioGRID) [PMID 32572027]; IFITM3 (IntAct/BioGRID) [PMID 32296183, 33961781, 34709727].
RETREG3 interacts with IFNGR2 (BioGRID) [PMID 33961781]; IPPK (IntAct/BioGRID) [PMID 28514442, 33961781]; JAGN1 (IntAct/BioGRID) [PMID 32296183]; JPH1 (IntAct/BioGRID) [PMID 26186194, 28514442]; KTN1 (IntAct/BioGRID) [PMID 26186194, 28514442]; LCLAT1 (IntAct/BioGRID) [PMID 26186194, 28514442]; LEMD1 (IntAct/BioGRID) [PMID 32296183]; LMBR1L (BioGRID) [PMID 31073040]; LPAR1 (IntAct/BioGRID) [PMID 26186194, 28514442, 33961781]; LPAR3 (IntAct/BioGRID) [PMID 32296183]; LPCAT2 (IntAct/BioGRID) [PMID 32296183]; LRCH4 (IntAct/BioGRID) [PMID 32296183]; MAL2 (IntAct/BioGRID) [PMID 32296183]; MALL (IntAct/BioGRID) [PMID 32296183]; MAP1LC3A (IntAct/DIP/BioGRID) [PMID 25416956, 26040720, 29892012, 32296183]; MAP1LC3B (IntAct/DIP) [PMID 26040720]; MAS1 (IntAct/BioGRID) [PMID 28514442, 33961781]; MCRS1 (IntAct/BioGRID) [PMID 32296183]; MFF (IntAct/BioGRID) [PMID 32296183]; MOB2 (IntAct/BioGRID) [PMID 32296183]; MOSPD3 (IntAct/BioGRID) [PMID 32296183]; MOV10 (BioGRID) [PMID 22658674]; MSMO1 (BioGRID) [PMID 33961781]; MT-CO1 (IntAct/BioGRID) [PMID 26186194, 28514442, 33961781]; NCAM1 (IntAct/BioGRID) [PMID 26186194, 28514442].
RETREG3 interacts with NDUFAF1 (IntAct/BioGRID) [PMID 26186194, 28514442, 33961781]; NRM (IntAct/BioGRID) [PMID 32296183]; NXF1 (BioGRID) [PMID 22658674]; ODR4 (BioGRID) [PMID 33961781]; OPTN (IntAct) [PMID 32814053]; ORMDL2 (IntAct/BioGRID) [PMID 32296183]; ORMDL3 (IntAct/BioGRID) [PMID 32296183]; OTULINL (IntAct/BioGRID) [PMID 32296183]; P2RY1 (BioGRID) [PMID 33961781]; PER2 (IntAct) [PMID 26496610]; PKMYT1 (IntAct/BioGRID) [PMID 32296183]; PLEKHA4 (BioGRID) [PMID 31091453]; PLP2 (IntAct/BioGRID) [PMID 32296183]; PLPP6 (IntAct/BioGRID) [PMID 32296183]; PLSCR1 (IntAct/BioGRID) [PMID 26186194, 28514442, 33961781]; PNLIPRP1 (IntAct/BioGRID) [PMID 32296183]; POMGNT1 (BioGRID) [PMID 26186194, 33961781]; POMK (IntAct/BioGRID) [PMID 26186194, 28514442, 33961781]; PRAF2 (IntAct/BioGRID) [PMID 32296183]; PTDSS2 (BioGRID) [PMID 33961781]; RABAC1 (IntAct/BioGRID) [PMID 32296183]; REEP4 (BioGRID) [PMID 33961781]; REEP5 (IntAct/BioGRID) [PMID 26186194, 28514442, 33961781, 34079125]; REEP6 (IntAct/BioGRID) [PMID 32296183, 33961781]; RMND1 (IntAct/BioGRID) [PMID 26186194, 28514442, 33961781].
RETREG3 interacts with RNF170 (IntAct/BioGRID) [PMID 26186194, 28514442, 33961781]; RNF4 (BioGRID) [PMID 29180619]; RTN3 (BioGRID) [PMID 33961781]; RTN4 (IntAct/BioGRID) [PMID 28514442, 33961781]; RUSF1 (IntAct/BioGRID) [PMID 32296183]; SAMM50 (BioGRID) [PMID 33961781]; SAYSD1 (BioGRID) [PMID 33961781]; SCAMP2 (BioGRID) [PMID 33961781]; SCD (IntAct/BioGRID) [PMID 32296183]; SCN2B (BioGRID) [PMID 26186194, 33961781]; SEC22A (IntAct/BioGRID) [PMID 32296183]; SEC62 (BioGRID) [PMID 26186194, 33961781]; SENP2 (IntAct/BioGRID) [PMID 32296183]; SERP2 (IntAct/BioGRID) [PMID 32296183]; SFT2D1 (IntAct/BioGRID) [PMID 32296183]; SFXN3 (IntAct/BioGRID) [PMID 32296183]; SIGMAR1 (BioGRID) [PMID 33961781]; SLC15A3 (IntAct/BioGRID) [PMID 30833792]; SLC27A2 (BioGRID) [PMID 33961781]; SLC30A3 (IntAct/BioGRID) [PMID 32296183]; SLC35F2 (IntAct/BioGRID) [PMID 26186194, 28514442, 33961781]; SLC39A6 (IntAct/BioGRID) [PMID 32296183]; SLC4A2 (IntAct/BioGRID) [PMID 26186194, 28514442, 33961781]; SLC6A5 (IntAct/BioGRID) [PMID 28514442, 33961781]; SMCO4 (IntAct/BioGRID) [PMID 32296183].
RETREG3 interacts with SMIM1 (IntAct/BioGRID) [PMID 32296183]; STAP1 (IntAct/BioGRID) [PMID 25416956, 32296183]; STX5 (IntAct/BioGRID) [PMID 32296183]; STX7 (IntAct/BioGRID) [PMID 32296183]; STX8 (IntAct/BioGRID) [PMID 32296183]; SYNGR1 (IntAct/BioGRID) [PMID 32296183]; TBRG4 (IntAct/BioGRID) [PMID 32296183]; TBXA2R (BioGRID) [PMID 33961781]; TCEA2 (IntAct/BioGRID) [PMID 32296183]; TECR (IntAct/BioGRID) [PMID 32296183]; TF (BioGRID) [PMID 33961781]; THEM6 (BioGRID) [PMID 33961781]; TMEM100 (IntAct/BioGRID) [PMID 32296183]; TMEM11 (IntAct/BioGRID) [PMID 32296183]; TMEM120B (IntAct/BioGRID) [PMID 32296183]; TMEM128 (IntAct/BioGRID) [PMID 32296183]; TMEM169 (BioGRID) [PMID 33961781]; TMEM176A (IntAct/BioGRID) [PMID 32296183]; TMEM18 (IntAct/BioGRID) [PMID 32296183]; TMEM203 (IntAct/BioGRID) [PMID 32296183]; TMEM208 (IntAct/BioGRID) [PMID 28514442]; TMEM218 (IntAct/BioGRID) [PMID 32296183]; TMEM222 (IntAct/BioGRID) [PMID 32296183]; TMEM237 (IntAct/BioGRID) [PMID 32296183]; TMEM239 (IntAct/BioGRID) [PMID 32296183].
RETREG3 interacts with TMEM243 (IntAct/BioGRID) [PMID 32296183]; TMEM254 (IntAct/BioGRID) [PMID 32296183]; TMEM31 (BioGRID) [PMID 32296183]; TMEM42 (IntAct/BioGRID) [PMID 32296183]; TMEM60 (IntAct/BioGRID) [PMID 32296183]; TMEM65 (IntAct/BioGRID) [PMID 32296183]; TMPPE (IntAct/BioGRID) [PMID 32296183]; TNFSF18 (BioGRID) [PMID 33961781]; TPRG1 (IntAct/BioGRID) [PMID 32296183]; TPTE (BioGRID) [PMID 27432908]; TRIM67 (BioGRID) [PMID 36215168]; TSNARE1 (IntAct/BioGRID) [PMID 32296183]; TSPAN1 (BioGRID) [PMID 33961781]; TSPAN10 (BioGRID) [PMID 33961781]; TSPAN15 (IntAct/BioGRID) [PMID 26186194, 28514442, 33961781]; TSPAN17 (IntAct/BioGRID) [PMID 26186194, 28514442, 33961781]; TSPAN31 (BioGRID) [PMID 33961781]; TSPAN5 (IntAct/BioGRID) [PMID 26186194, 28514442, 33961781]; TSPAN8 (BioGRID) [PMID 33961781]; TSPO2 (IntAct/BioGRID) [PMID 32296183]; TTYH1 (BioGRID) [PMID 33961781]; TTYH3 (IntAct/BioGRID) [PMID 26186194, 28514442, 33961781]; TUBA3C (IntAct/BioGRID) [PMID 26186194, 28514442, 33961781]; TUBA3D (IntAct) [PMID 28514442]; TYROBP (BioGRID) [PMID 33961781].
RETREG3 interacts with UBE2A (IntAct/BioGRID) [PMID 26496610]; UBIAD1 (IntAct/BioGRID) [PMID 32296183]; UFSP2 (BioGRID) [PMID 33961781]; VAMP1 (IntAct/BioGRID) [PMID 32296183]; VAMP3 (IntAct/BioGRID) [PMID 32296183]; VAMP4 (IntAct/BioGRID) [PMID 32296183]; VAMP5 (IntAct/BioGRID) [PMID 32296183]; VAPA (IntAct/BioGRID) [PMID 32296183]; VAPB (IntAct/BioGRID) [PMID 32296183]; VIPR1 (BioGRID) [PMID 33961781]; VIPR2 (BioGRID) [PMID 33961781]; XYLT2 (IntAct/BioGRID) [PMID 26186194, 28514442, 33961781]; YIPF1 (IntAct/BioGRID) [PMID 32296183]; YIPF4 (IntAct/BioGRID) [PMID 26186194, 28514442]; YIPF5 (BioGRID) [PMID 33961781]; YIPF6 (IntAct/BioGRID) [PMID 32296183].